positive regulation of attachment of spindle microtubules to kinetochore
Bos taurus, Gene Ontology annotations

Any process that activates or increases the frequency, rate or extent of the attachment of spindle microtubules to the kinetochore.

Identifier: GO:0051987
Synonyms: up regulation of attachment of spindle microtubules to kinetochore; up-regulation of attachment of spindle microtubules to kinetochore; upregulation of attachment of spindle microtubules to kinetochore
Parent terms: is a positive regulation of chromosome segregation; is a regulation of attachment of spindle microtubules to kinetochore
Regulates: positively regulates attachment of spindle microtubules to kinetochore
Child terms with annotated genes: positive regulation of attachment of mitotic spindle microtubules to kinetochore (3)
Aspect: biological process
Evidence codes: IEA electronic annotation

Genes annotated directly (1):
- SIRT2 (sirtuin 2): involved in, IEA

Further genes annotated to more specific terms (3):
KAT5, KAT2B, AURKB
